Organism: Rattus norvegicus
Source: Gene Ontology annotations
Aspect: molecular function
Evidence codes: IBA biological aspect of ancestor; IEA electronic annotation; ISO sequence orthology; ISS sequence or structural similarity

Genes annotated directly (1):
- Xylb (xylulokinase): enables, IEA; ISS; IBA; ISO

GO term: D-xylulokinase activity
Catalysis of the reaction: D-xylulose + ATP = D-xylulose 5-phosphate + ADP + H+.
Identifier: GO:0004856
Parent terms: is a phosphotransferase activity, alcohol group as acceptor; is a carbohydrate kinase activity
